Organism: Homo sapiens
Source: MSigDB 2026.2.Hs, GO biological process

Members (200):
FOXM1, GNAI2, SLC1A1, MIR181A2, NCF1B, MAP3K7, RAC2, GSTP1, GRB2, ITGB2, AGTR1, GPX1, ALOX12, SH3PXD2B, MYCN, PRDX1, UCP1, TXN, TRAP1, GPX3, ABCD2, INAVA, CYB5R4, NOXA1, AKR1C3,
SLC5A3, SIRT3, PRDX2, DUOX1, ATP7A, SH3PXD2A, RAB27A, LEP, SESN2, PRKN, AKR1C1, PRDX4, SIRPA, F2, CAT, HP, PON3, ROMO1, MIR24-1, MIR21, PRDX3, NOX5, DHFRP1, DHRS4, ACOD1,
DUOXA1, MAOB, TFAP2A, RIPK1, TNF, GCH1, PRDX6, CYBA, ACOX1, NDUFS3, RNF41, SYK, SLC18A2, ABCD1, SOD3, TGFBR2, STAT3, PINK1, LRRK2, GADD45A, HBB, PRKCD, MB, NCF4, SLC25A33,
ITGAM, NQO1, LCN2, EIF6, FBLN5, CFLAR, NOS3, SPHK2, ADCY10, EDN1, RAC1, CLEC7A, TAFA4, CCS, PDK3, CBR1, CYP1B1, PPARA, BST1, TP53I3, FAS, HDAC6, TYROBP, NDUFS4, PXDN,
DCXR, NNT, INS, PAGE4, CCN6, BCO2, ATOX1, MAPT, TLR4, MIR675, MPO, NDUFC2, FYN, APOA4, NCF1, PXDNL, ALOX5, ZC3H12A, CDKN1A, CYGB, PDGFRB, RIPK3, UCP2, PIKFYVE, PID1,
TP53, SNCA, RHOA, APP, THBS1, CRP, CA3, HIF1A, MIR27B, GLS2, ADGRB1, VDAC1, ABCB7, CRYAB, CYBB, HBA1, NFE2L2, TSPO, MAPK14, SHC1, TLR6, NOX1, BNIP3, PREX1, NCF1C,
NOX3, BMP7, ARG2, DUOXA2, STK17A, SIRT5, PLCG2, CD177, PARK7, NCF2, F2RL1, ARF4, ELAVL1, PRKCE, SESN1, SOD2, NOX4, MMP3, PAX2, DUOX2, BRCA1, TGFB1, SOD1, MPV17L, ZNF205,
CD36, NOS2, PLIN5, FPR2, PLA2R1, PRDX5, ACE2, PDGFB, MIR590, DRD5, COXFA4L2, PRG3, GRIN1, DHFR, G6PD, HVCN1, AGT, MT3, IFI6, PMAIP1, SIRT2, NOXO1, COQ7, PARL, HBA2

Set: GOBP_REACTIVE_OXYGEN_SPECIES_METABOLIC_PROCESS
reactive oxygen species metabolic process
Exact source: GO:0072593
